Set: Sulindac
Species: Homo sapiens
Database: Harmonizome dataset DrugBank Drug Targets
Description: A monocarboxylic acid that is 1-benzylidene-1H-indene which is substituted at positions 2, 3, and 5 by methyl, carboxymethyl, and fluorine respectively, and in which the phenyl group of the benzylidene moiety is substituted at the para position by a methylsulfinyl group. It is a prodrug for the corresponding sulfide, a non-steroidal anti-inflammatory drug, used particularly in the treatment of acute and chronic inflammatory conditions. (Chemical Entities of Biological Interest Ontology, CHEBI_9352)
Link: http://www.drugbank.ca/drugs/DB00605
Set type: drug
Association: protein-drug associations by manual literature curation
Measurement: association by literature curation

Genes (10):
SLC22A6 PPARD PTGS1 AKR1B1 CYP1A1 ALB MAPK3 PTGS2 PTGDR2 CYP1A2
